Transcription factor: SOHLH2 (spermatogenesis and oogenesis specific basic helix-loop-helix 2)
Species: Homo sapiens
Database: ChEA3 tissue library, pancreas
Content: genes co-expressed with the factor in samples of this tissue

Co-expressed genes (300):
VENTXP2, OR2M4, NAA11, FGF5, RP11-560A7.1, MAGEA11, RP11-166J5.1, LCE2A, DRP2, FOXR2, TERT, OR51B4, NKX2-6, TTC39CP1, RP11-167P23.4, KLF17P2, MAGEA12, RP11-345F18.1, RP11-697E23.1, DPPA2, RP11-274M17.1, PPP4R3C, SMIM43, CSAG1, OFD1P5Y,
OR2T33, AP000705.6, OR2M2, SP3P, AC126365.1, MAGEC2, SSX8P, NLRP10, CD33, OR2M3, OR2M1P, GLIS1, MRPL45P1, AC087499.5, GRID2, SMIM21, PES1P1, KCNK2, SSX1, CDH9, OR2T32P, TECTB, RP11-218E15.1, RPS6P12, HBE1,
TGM6, MPP4, HHIP, RP11-299H22.3, RBMY2QP, GREM1, ZP3RP, SMPD4P2, OR51B5, HAND2, CTD-2533K21.3, GS1-69O6.1, CH17-248H7.3, RBMY1E, RP11-25D10.2, CSAG4, ADAMTSL1, SIGLEC18P, OR51AB1P, FAM228A, GOLGA2P11, KCNN2, CCNYL2, RP11-1166P10.6, GPR32,
VGLL3, AIFM1P1, RP11-344N17.15, AC023491.2, TMTC1, PRDM9, RP11-100G15.7, WNT5A, OTOP1, LECT2, CH17-164J11.1, CTC-459F4.7, CIAO2AP2, TARS2P1, BCHE, RP11-577N1.2, SLC6A7, PABPC1P13, SDR42E2, NID2, RP11-548K12.6, DKKL1P1, OR14C36, CCDC169-SOHLH2, KRT17P7,
PABPC1P6, AC000077.2, RP11-182I10.2, FRG2IP, PCDH18, HLA-DPA2, TRAM2, MRPS16P1, RPL36P20, RP11-408E5.4, RP11-472G23.3, IGHVII-30-1, RP11-386B1.1, FDPSP5, DSEL, RP11-18M17.1, YME1L1P1, RP11-193I22.2, SHANK1, RPL30P6, RP11-184B22.2, WFIKKN2, WDR95P, BRAFP1, CICP11,
RP11-313I2.10, RP11-533F5.2, AKR1C8, HIPK4, SCN2A, FDPSP1, SSX5, GPAM, PTGER2, DYNAP, RCC2P7, RPS20P15, RPL23AP93, RPS17P11, AC013399.3, CCNT2P1, KRT8P34, ATF4P3, ATP6V0E1P1, NAA16, CTD-2533K21.2, SLC22A8, COX20P2, SSX6P, FOXE3,
ZNF667, ZSCAN5A, RP11-477E3.2, LCN1, CAMK2A, SPATA31C1, CABP1, TEX35, HPR, ZDHHC22, DNAH11, SUCLG2P4, TCP10L2, CSPG4P13, AC011933.2, AC004159.1, RAB6C-AS1, SLC39A12, SIRPB1, KHDC1, LINC00933, ADGRF5P1, ALG1L15P, RP11-766F14.2, SPATA31A7,
CBX3P3, ACSBG1, MIX23P2, RP11-74M13.4, ESRRB, SUGCT, LPAL2, M1AP, CCBE1, DELEC1, OR11A1, FGD5P1, OR2T12, CDRT15P10, RPL7P52, TIMM9P2, ZNF773, YBX1P5, ZFHX4, RP11-215A19.2, SMARCE1P1, RP11-257K9.8, RP11-574K11.27, MKNK2P1, LPA,
OR4A49P, RP3-359N14.1, NXNL2, OR13A1, PATE2, SLC25A40, CTD-2384B9.1, ITGA10, LINC02898, KHDC1L, FYB2, DNM1P46, KRT18P54, C2orf69P2, AC008132.13, GOLGA8DP, TTC34, KIAA2012, PLA2G4D, HMGB3P4, CYP4A22, RP5-1063M23.3, AP006294.2, PSG6, CNGB1,
KLF8, GOLGA2P9, PRDM14, TMC3, RIMBP3, ITPRID1, KLK2, DNM1P34, NOBOX, ANKLE1, RP11-215P8.1, RP11-395L14.13, ACSM5, RP11-104G3.7, NIPA2P4, HSP90AA5P, SLC35D3, SULT1C5P, TBC1D29P, GADL1, PRORY, LRRTM4, SCHIP1, NPM1P37, MARK2P9,
FDPSP8, AC009517.2, TIMP4, PRDM7, CECR7, RP11-822E23.6, CHP2, BSND, SRRM4, AC009299.4, CCDC27, CTC-308K20.4, ANKRD20A19P, SLC14A2, PATE4, RP11-844P9.2, CDH8, MSANTD2P1, RP11-411B10.4, DUX4L26, OR10Y1P, LEKR1, LYPD8, CFAP92, SLC22A2,
RP5-947P14.2, CHRND, ACBD7, SIAH3, KIR3DX1, CAPS2, EPS15P1, OTOG, IQCC, ACSM2A, LRTM2, RGR, LILRB4, FAM197Y3, HTRA4, C1QTNF9, SLC22A25, RP11-652G5.2, IGFL4, RP11-526D8.7, ANHX, AK3P3, MME, SRARP, HTR3D
